# Ovarian Dysgenesis 11

Organism: Homo sapiens
Source: Rat Genome Database disease ontology annotations
Evidence codes: IAGP association of genotype and phenotype

A disease characterized by primary amenorrhea and delayed puberty, with absent ovaries on pelvic ultrasound. Caused by homozygous or compound heterozygous mutation in the HROB gene on chromosome 17q21.

Genes annotated directly (1):
- HROB (homologous recombination factor with OB-fold): IAGP from ClinVar; IAGP from OMIM

Identifier: DOID:9009118
Synonyms: ODG11
Parent terms: is a 46 XX gonadal dysgenesis
